MCM7 (Homo sapiens): relations recorded in curated interaction databases

MCM7 interacts with AARSD1 (IntAct) [PMID 25036637]; ABI2 (BioGRID) [PMID 26871637]; ABLIM3 (IntAct) [PMID 23764002]; ACACA (BioGRID) [PMID 35831314]; ACBD3 (BioGRID) [PMID 35831314]; ACE2 (BioGRID) [PMID 36057605]; ACLY (BioGRID) [PMID 27664236]; ACTR1A (BioGRID) [PMID 22939629, 35831314]; ACTR1B (BioGRID) [PMID 35831314]; ADARB1 (BioGRID) [PMID 32433965]; ADD3 (IntAct) [PMID 23764002]; AGR2 (BioGRID) [PMID 30575818]; AHNAK (IntAct) [PMID 23764002]; AHSA1 (BioGRID) [PMID 26693507]; AIMP2 (BioGRID) [PMID 35546148]; AK8 (IntAct/BioGRID) [PMID 25416956, 31515488]; ALG3 (IntAct) [PMID 23764002]; ANG (IntAct) [PMID 28777577]; ANKRD55 (BioGRID) [PMID 31620119]; APEX1 (IntAct) [PMID 20808282]; APP (BioGRID) [PMID 21244100, 21832049]; AR (BioGRID) [PMID 32814769, 35785414]; ARAF (BioGRID) [PMID 34017080]; ARHGAP24 (BioGRID) [PMID 36168627]; ARHGEF10L (IntAct/BioGRID) [PMID 32203420].
MCM7 interacts with ARHGEF6 (IntAct) [PMID 23764002]; ARHGEF7 (IntAct) [PMID 23764002]; ARL10 (BioGRID) [PMID 35844135]; ASB8 (BioGRID) [PMID 21988832]; ASF1A (IntAct/BioGRID) [PMID 22407294, 28514442, 33961781]; ASF1B (IntAct/BioGRID) [PMID 26527279, 28514442, 33961781]; ASXL1 (BioGRID) [PMID 32683582]; ATR (BioGRID) [PMID 15210935]; ATRIP (BioGRID/HPRD) [PMID 15210935, 15538388]; ATRX (BioGRID) [PMID 34162889]; BAG3 (BioGRID) [PMID 22863883, 23824909]; BAP1 (BioGRID) [PMID 35446349]; BCL2L14 (IntAct/BioGRID) [PMID 30833792]; BCLAF1 (IntAct) [PMID 23764002]; BIRC3 (BioGRID) [PMID 30948266]; BRD2 (IntAct) [PMID 21179020]; BRD4 (BioGRID) [PMID 31239290, 32416067]; BRD7 (BioGRID) [PMID 30940648]; BRF2 (IntAct) [PMID 17353931]; BTF3 (BioGRID) [PMID 33644029]; BTRC (BioGRID) [PMID 37689310]; BUD13 (IntAct) [PMID 23764002]; C8orf34 (BioGRID) [PMID 25416956]; C9orf78 (BioGRID) [PMID 35241646]; CACYBP (IntAct) [PMID 25036637].
MCM7 interacts with CAD (BioGRID) [PMID 26344197]; CAMK2G (IntAct) [PMID 23764002]; CCAR2 (IntAct) [PMID 17314511]; CCDC102B (IntAct/BioGRID) [PMID 25416956]; CCDC8 (BioGRID) [PMID 24711643]; CCDC88C (IntAct/BioGRID) [PMID 26186194, 28514442, 33961781]; CCL2 (BioGRID) [PMID 21383955]; CCND1 (BioGRID) [PMID 12519773]; CCNF (BioGRID) [PMID 36114006]; CCNH (BioGRID/HPRD) [PMID 11056214]; CCT3 (BioGRID) [PMID 26344197]; CCT4 (BioGRID) [PMID 26344197]; CD247 (IntAct) [PMID 24502978]; CD274 (BioGRID) [PMID 32941674, 36376293]; CDC34 (BioGRID) [PMID 29564676]; CDC42 (IntAct/BioGRID) [PMID 21311754, 31478661]; CDC45 (DIP/BioGRID/HPRD) [PMID 10518787, 12614612, 16912045, 21149733, 23364835]; CDC6 (IntAct/BioGRID/HPRD) [PMID 10464337, 12614612, 23397142, 23405012, 25990725]; CDC7 (BioGRID) [PMID 10846177, 12614612, 22540012]; CDK2 (BioGRID) [PMID 21319273]; CDK7 (BioGRID/HPRD) [PMID 11056214]; CDKN1A (IntAct) [PMID 16289477]; CDKN1B (IntAct/BioGRID/HPRD) [PMID 16289477]; CDKN1C (IntAct) [PMID 16289477]; CDT1 (BioGRID) [PMID 25990725].
MCM7 interacts with CEP250 (BioGRID) [PMID 23443559]; CEP290 (IntAct/BioGRID) [PMID 26186194, 28514442, 33961781]; CEP57 (BioGRID) [PMID 23443559]; CEP68 (BioGRID) [PMID 28578000]; CFTR (IntAct/BioGRID) [PMID 26618866, 29924966, 36012204]; CHD3 (BioGRID) [PMID 28977666]; CHEK1 (BioGRID) [PMID 25049228]; CHEK2 (IntAct/BioGRID) [PMID 23178491]; CILK1 (IntAct) [PMID 23764002]; CIT (BioGRID) [PMID 31586073]; CLUH (BioGRID) [PMID 22863883]; CNOT8 (IntAct/BioGRID) [PMID 17353931]; COG6 (IntAct/BioGRID) [PMID 27107012]; COIL (BioGRID) [PMID 34079125]; COP1 (BioGRID) [PMID 37689310]; COPB2 (BioGRID) [PMID 35831314]; COPS5 (IntAct/BioGRID) [PMID 21145461]; CPNE2 (BioGRID) [PMID 33961781]; CPNE8 (BioGRID) [PMID 33961781]; CRLS1 (HPRD) [PMID 12771218]; CRY1 (BioGRID) [PMID 25756610]; CRY2 (BioGRID) [PMID 25756610]; CRYAA (BioGRID) [PMID 24453475]; CTBP2 (BioGRID) [PMID 30585266]; CTNNA1 (IntAct) [PMID 23764002].
MCM7 interacts with CTNNB1 (IntAct/BioGRID) [PMID 23764002, 27684187]; CTNND1 (IntAct) [PMID 23764002]; CTTN (IntAct) [PMID 23764002]; CUL3 (IntAct/BioGRID) [PMID 21145461, 26188516, 35563538]; CUL5 (IntAct/BioGRID) [PMID 21145461]; CUL7 (BioGRID) [PMID 24711643]; CYLD (BioGRID) [PMID 27591049]; DBF4 (BioGRID) [PMID 10846177, 12614612, 22540012]; DBNL (BioGRID) [PMID 35831314]; DCAF12 (BioGRID) [PMID 37689310]; DCLK1 (IntAct/BioGRID) [PMID 32707033]; DCTN1 (BioGRID) [PMID 35831314]; DCTN2 (BioGRID) [PMID 22939629]; DCTN5 (BioGRID) [PMID 35831314]; DDRGK1 (BioGRID) [PMID 32807901]; DDX21 (IntAct) [PMID 23764002]; DDX23 (BioGRID) [PMID 35831314]; DDX39B (BioGRID) [PMID 35973989]; DDX3X (IntAct) [PMID 23764002]; DDX5 (BioGRID) [PMID 22939629]; DDX51 (IntAct) [PMID 23764002]; DKC1 (IntAct) [PMID 23764002]; DNAAF6 (BioGRID) [PMID 26871637]; DNAJB11 (BioGRID) [PMID 33961781]; DNAJC9 (BioGRID) [PMID 35271311].
MCM7 interacts with DONSON (BioGRID) [PMID 28191891]; DSTN (BioGRID) [PMID 22939629]; DTX3L (IntAct) [PMID 23764002]; DUX4 (IntAct/BioGRID) [PMID 26816005]; DVL2 (BioGRID) [PMID 36398662]; DYRK1B (IntAct) [PMID 23764002]; E2F4 (BioGRID) [PMID 35253629]; EEF1A1 (IntAct) [PMID 20808282]; EEF2 (IntAct) [PMID 20808282]; EFTUD2 (BioGRID) [PMID 28515276]; EGFR (IntAct) [PMID 23764002]; EGLN3 (BioGRID) [PMID 26972000]; ELOC (BioGRID) [PMID 21658608]; EP300 (IntAct/BioGRID) [PMID 20808282, 30110629, 33742100]; EPAS1 (BioGRID) [PMID 21658608]; ESCO2 (BioGRID) [PMID 30100344]; ESR1 (BioGRID) [PMID 23403292]; EXOSC9 (IntAct) [PMID 23764002]; EZH2 (BioGRID) [PMID 27634302, 36517590]; FANCA (BioGRID) [PMID 28215707]; FANCD2 (BioGRID) [PMID 23993743]; FBXO25 (BioGRID) [PMID 20473970]; FBXO6 (BioGRID) [PMID 22268729]; FBXO7 (BioGRID) [PMID 27503909]; FBXW7 (BioGRID) [PMID 29346117].
MCM7 interacts with FGFR3 (IntAct) [PMID 32814053]; FHL2 (BIND/IntAct/BioGRID/HPRD) [PMID 10649446]; FIP1L1 (IntAct) [PMID 23764002]; FKBP5 (IntAct/BioGRID) [PMID 25036637, 35271311]; FN1 (BioGRID) [PMID 19738201]; FNDC3A (BioGRID) [PMID 32963011]; FOXA1 (BioGRID) [PMID 27926873]; FOXC1 (BioGRID) [PMID 34551306]; FZR1 (BioGRID) [PMID 33306668]; G3BP1 (BioGRID) [PMID 26777405, 35831314]; GABARAPL2 (IntAct) [PMID 17353931]; GFPT1 (IntAct) [PMID 23764002]; GINS1 (IntAct/BioGRID) [PMID 28514442, 33961781]; GINS2 (IntAct/BioGRID) [PMID 26186194, 28514442, 33961781]; GINS3 (IntAct/BioGRID) [PMID 26186194, 28514442, 33961781]; GINS4 (IntAct/BioGRID) [PMID 26186194, 28514442, 33961781, 34195792]; GIPC1 (IntAct/BioGRID) [PMID 17353931]; GNB2 (BioGRID) [PMID 37689310]; GOLGA2 (IntAct/BioGRID) [PMID 25416956, 27107012]; GRWD1 (BioGRID) [PMID 25990725, 29991511]; GSN (IntAct) [PMID 32814053]; GSTK1 (IntAct/BioGRID) [PMID 17353931]; GTF3C2 (IntAct) [PMID 23764002]; H1-0 (BioGRID) [PMID 35271311]; H2AC4 (BioGRID) [PMID 27248496].
MCM7 interacts with H2AC8 (BioGRID) [PMID 27248496]; H2AX (BioGRID) [PMID 33961781]; H2AZ1 (BioGRID) [PMID 35271311]; H2BC1 (IntAct/BioGRID) [PMID 26186194, 28514442, 33961781]; H2BC21 (BioGRID) [PMID 35271311]; H2BC3 (BioGRID) [PMID 27248496]; H3-3A (BioGRID) [PMID 33961781]; H3-3B (BioGRID) [PMID 33961781]; H3-4 (BioGRID/HPRD) [PMID 8798650, 20953179]; H3C1 (IntAct/BioGRID) [PMID 21179020, 26527279, 28514442, 33961781]; H3C10 (IntAct/BioGRID) [PMID 21179020, 26527279, 28514442, 33961781]; H3C11 (IntAct/BioGRID) [PMID 21179020, 26527279, 28514442, 33961781]; H3C12 (IntAct/BioGRID) [PMID 21179020, 26527279, 28514442, 33961781]; H3C2 (IntAct/BioGRID) [PMID 21179020, 26527279, 28514442, 33961781]; H3C3 (IntAct/BioGRID) [PMID 21179020, 26527279, 28514442, 33961781]; H3C4 (IntAct/BioGRID) [PMID 21179020, 26527279, 28514442, 33961781]; H3C6 (IntAct/BioGRID) [PMID 21179020, 26527279, 28514442, 33961781]; H3C7 (IntAct/BioGRID) [PMID 21179020, 26527279, 28514442, 33961781]; H3C8 (IntAct/BioGRID) [PMID 21179020, 26527279, 28514442, 33961781]; H4C1 (IntAct/BioGRID) [PMID 19862764, 27248496, 28514442, 33961781]; H4C11 (IntAct/BioGRID) [PMID 19862764, 27248496, 28514442, 33961781]; H4C12 (IntAct/BioGRID) [PMID 19862764, 27248496, 28514442, 33961781]; H4C13 (IntAct/BioGRID) [PMID 19862764, 27248496, 28514442, 33961781]; H4C14 (IntAct/BioGRID) [PMID 19862764, 27248496, 28514442, 33961781]; H4C15 (IntAct/BioGRID) [PMID 19862764, 27248496, 28514442, 33961781].
MCM7 interacts with H4C16 (IntAct/BioGRID) [PMID 19862764, 27248496, 28514442, 33961781]; H4C2 (IntAct/BioGRID) [PMID 19862764, 27248496, 28514442, 33961781]; H4C3 (IntAct/BioGRID) [PMID 19862764, 27248496, 28514442, 33961781]; H4C4 (IntAct/BioGRID) [PMID 19862764, 27248496, 28514442, 33961781]; H4C5 (IntAct/BioGRID) [PMID 19862764, 27248496, 28514442, 33961781]; H4C6 (IntAct/BioGRID) [PMID 19862764, 27248496, 28514442, 33961781]; H4C8 (IntAct/BioGRID) [PMID 19862764, 27248496, 28514442, 33961781]; H4C9 (IntAct/BioGRID) [PMID 19862764, 27248496, 28514442, 33961781]; HACD3 (IntAct) [PMID 23764002]; HAPSTR1 (BioGRID) [PMID 35776542]; HAUS2 (BioGRID) [PMID 23443559]; HDAC1 (BioGRID) [PMID 34709266]; HDAC2 (BioGRID) [PMID 30737378]; HDAC5 (BioGRID) [PMID 21081666]; HDAC6 (IntAct/BioGRID) [PMID 23703321, 26186194, 28514442, 33961781]; HIF1A (BioGRID) [PMID 21658608, 27320910]; HIPK4 (IntAct/BioGRID) [PMID 23602568]; HLA-B (IntAct) [PMID 17353931]; HMGA1 (BioGRID) [PMID 35271311]; HMGN5 (BioGRID) [PMID 35271311]; HNRNPR (IntAct) [PMID 20808282]; HNRNPU (BioGRID) [PMID 35831314]; HSP90AA1 (IntAct) [PMID 23764002]; HSP90AB1 (IntAct/BioGRID) [PMID 22863883, 23764002]; HSPA1A (IntAct/BioGRID) [PMID 20808282, 32687490].
MCM7 interacts with HSPA1B (IntAct/BioGRID) [PMID 20808282, 32687490]; HSPA7 (BioGRID) [PMID 32687490]; HSPA8 (BioGRID) [PMID 27684187]; HSPB1 (BioGRID) [PMID 30669930]; HYOU1 (BioGRID) [PMID 22863883]; IFI16 (BioGRID) [PMID 31665637]; IKBKG (IntAct/BioGRID) [PMID 14743216, 20098747]; IKZF3 (IntAct/BioGRID) [PMID 27107012]; ILF2 (IntAct/BioGRID) [PMID 20808282]; ILF3 (IntAct) [PMID 20808282, 23764002]; INTS6 (IntAct/BioGRID) [PMID 17310990]; IPO5 (BioGRID) [PMID 26344197]; IQSEC1 (IntAct) [PMID 23764002]; ITGA4 (BioGRID) [PMID 22623428]; JCAD (IntAct) [PMID 23764002]; JUN (IntAct) [PMID 25609649]; JUP (IntAct) [PMID 23764002]; KCTD5 (BioGRID) [PMID 26188516]; KDF1 (BioGRID) [PMID 32239614]; KDM1A (BioGRID) [PMID 34709266]; KDM4A (IntAct) [PMID 23871696]; KIF14 (BioGRID) [PMID 31586073]; KIFC3 (IntAct/BioGRID) [PMID 25416956]; KMT5C (BioGRID) [PMID 19486527]; L1TD1 (IntAct) [PMID 25702638].
MCM7 interacts with L3MBTL1 (IntAct/DIP/BioGRID) [PMID 21149733, 27705803]; LAD1 (IntAct) [PMID 23764002]; LAMP2 (BioGRID) [PMID 22939629]; LARP7 (IntAct) [PMID 23764002]; LIMA1 (IntAct) [PMID 23764002]; LIN28A (IntAct) [PMID 34816099]; LINC01554 (BioGRID) [PMID 30809309]; LMNA (IntAct) [PMID 23764002]; LMNB1 (IntAct) [PMID 23764002]; LMNB2 (IntAct) [PMID 23764002]; LNX2 (IntAct/BioGRID) [PMID 27107012]; LOXL2 (BioGRID) [PMID 31409639]; LRR1 (BioGRID) [PMID 34195792]; LRRK2 (IntAct) [PMID 31046837]; LSR (IntAct) [PMID 23764002]; LYN (IntAct) [PMID 23764002]; LZTS2 (IntAct) [PMID 23764002]; MAGEA6 (BioGRID) [PMID 26871637]; MALAT1 (BioGRID) [PMID 28973437]; MAP1B (BioGRID) [PMID 35777956]; MAP3K20 (IntAct) [PMID 23764002]; MAPK6 (IntAct/BioGRID) [PMID 26972000]; MAPRE2 (BioGRID) [PMID 26344197]; MARVELD2 (IntAct) [PMID 23764002]; MATR3 (IntAct) [PMID 23764002].
MCM7 interacts with MAX (IntAct) [PMID 17314511]; MBD3 (BioGRID) [PMID 35831314]; MBIP (IntAct/BioGRID/HPRD) [PMID 16189514, 25416956]; MCC (IntAct) [PMID 17353931]; MCM10 (BIND/IntAct/BioGRID/HPRD) [PMID 11095689, 15232106, 26186194, 28514442]; MCM2 (BIND/IntAct/DIP/BioGRID/HPRD) [PMID 8798650, 9099751, 10567526, 10748114, 12207017, 12614612 and 18 more]; MCM3 (BIND/IntAct/DIP/BioGRID/HPRD) [PMID 8798650, 9099751, 10464337, 11779870, 12614612, 15236977 and 16 more]; MCM4 (BIND/IntAct/DIP/BioGRID/HPRD) [PMID 8798650, 9099751, 10748114, 12207017, 12364596, 12694531 and 15 more]; MCM5 (BIND/IntAct/DIP/BioGRID/HPRD) [PMID 8798650, 9099751, 11248027, 12614612, 15232106, 16899510 and 10 more]; MCM6 (IntAct/DIP/BioGRID/HPRD) [PMID 8798650, 9099751, 12207017, 12614612, 12694531, 16438930 and 13 more]; MCM8 (BioGRID/HPRD) [PMID 12771218]; MCMBP (IntAct/BioGRID) [PMID 17296731, 22540012, 24299456, 25036637, 25416956, 26344197 and 3 more]; MECOM (BioGRID) [PMID 30462309]; MEOX2 (BioGRID) [PMID 26871637]; MIB1 (BioGRID) [PMID 24239288]; MIF (BioGRID) [PMID 35271311]; MIOS (IntAct) [PMID 23764002]; MIPOL1 (IntAct/BioGRID) [PMID 25416956]; MLF1 (IntAct) [PMID 25036637]; MLF2 (IntAct) [PMID 25036637]; MMS22L (BioGRID) [PMID 21055985]; MNAT1 (BioGRID/HPRD) [PMID 11056214]; MOB3C (BioGRID) [PMID 37536630]; MORF4L1 (IntAct) [PMID 20808282]; MORF4L2 (IntAct) [PMID 20808282].
MCM7 interacts with MOSPD2 (IntAct) [PMID 29858488]; MRE11 (IntAct) [PMID 20808282]; MYC (IntAct/BioGRID) [PMID 17314511, 17353931, 29467282, 30415952, 36424410]; MYCN (BioGRID) [PMID 35013218]; MYLK4 (IntAct/BioGRID) [PMID 32707033]; MYO1C (IntAct) [PMID 23764002]; NAB2 (IntAct/BioGRID) [PMID 25416956]; NDN (BioGRID) [PMID 32529326]; NEFM (BioGRID) [PMID 34079125]; NEK6 (IntAct/BioGRID) [PMID 17353931]; NELFCD (BioGRID) [PMID 17353931]; NFKB1 (IntAct) [PMID 25609649]; NFKBIA (IntAct/DIP/BioGRID/HPRD) [PMID 14743216, 32912968]; NKX2-1 (BioGRID) [PMID 28192407]; NOP2 (IntAct) [PMID 23764002]; NOP56 (IntAct) [PMID 23764002]; NPAS1 (BioGRID) [PMID 33961781]; NR2C2 (BioGRID) [PMID 30463901]; NTRK1 (BioGRID) [PMID 25921289]; NUAK1 (IntAct/BioGRID) [PMID 32707033]; NUCKS1 (BioGRID) [PMID 35271311]; NUDCD3 (IntAct) [PMID 25036637]; NUMA1 (BioGRID) [PMID 35271311]; NUP88 (IntAct) [PMID 23764002]; NXF1 (BioGRID) [PMID 22658674].
MCM7 interacts with OBSL1 (BioGRID) [PMID 24711643]; ORC1 (BioGRID/HPRD) [PMID 12614612]; ORC2 (IntAct/BioGRID/HPRD) [PMID 12614612, 20808282]; ORC3 (BIND/IntAct/BioGRID/HPRD) [PMID 12614612, 15232106, 20808282]; ORC4 (BIND/IntAct/BioGRID/HPRD) [PMID 15232106]; ORC5 (BioGRID/HPRD) [PMID 12614612]; ORC6 (BIND/IntAct/BioGRID/HPRD) [PMID 15232106]; OVOL2 (BioGRID) [PMID 35896951]; PAFAH1B1 (BioGRID) [PMID 37689310]; PARP1 (BioGRID) [PMID 35271311]; PCNA (DIP/BioGRID) [PMID 21149733, 24958773, 32900933]; PELO (IntAct/BioGRID) [PMID 17353931]; PHB1 (BioGRID) [PMID 19377303, 27025967]; PHF21A (BioGRID) [PMID 34709266]; PHF5A (BioGRID) [PMID 35831314]; PIAS1 (BioGRID) [PMID 34537242]; PIDD1 (BioGRID) [PMID 21415862]; PINX1 (IntAct) [PMID 17353931]; PKP2 (IntAct) [PMID 23764002]; PKP3 (IntAct) [PMID 23764002]; PLEC (IntAct) [PMID 23764002]; PLEKHA2 (BioGRID) [PMID 19786618]; PLEKHA4 (BioGRID) [PMID 31091453]; PLK1 (IntAct/BioGRID/HPRD) [PMID 15654075]; PNMA1 (IntAct/BioGRID) [PMID 25416956, 27107012].
MCM7 interacts with POGZ (BioGRID) [PMID 35831314]; POLD1 (BioGRID) [PMID 27684187]; POLR1B (BioGRID) [PMID 35831314]; POLR1E (BioGRID) [PMID 34079125]; POLR2A (IntAct/BioGRID) [PMID 10454562, 17314511, 21880767]; PPAN (IntAct) [PMID 23764002]; PPARG (BioGRID) [PMID 30699358]; PPP1CA (IntAct/BioGRID) [PMID 19389623]; PPP1R12A (IntAct) [PMID 23764002]; PPP4R3A (BioGRID) [PMID 35831314]; PRC1 (BioGRID) [PMID 31586073]; PRDM16 (BioGRID) [PMID 30462309]; PRKAB1 (IntAct) [PMID 17353931]; PRKCD (IntAct) [PMID 23764002]; PRKD1 (IntAct/BioGRID) [PMID 31980649]; PRKDC (IntAct) [PMID 20808282]; PRKN (BioGRID) [PMID 24244333, 32929329, 35256949, 35509820]; PRMT1 (BioGRID) [PMID 22863883]; PRPF3 (IntAct) [PMID 23764002]; PRRC1 (BioGRID) [PMID 22863883]; PSMD12 (BioGRID) [PMID 26344197]; PSMD2 (BioGRID) [PMID 26344197]; PTEN (BioGRID) [PMID 31685992, 32249768]; PTGES3 (BioGRID) [PMID 35271311]; PTGES3L-AARSD1 (IntAct) [PMID 25036637].
MCM7 interacts with PTP4A3 (IntAct) [PMID 17353931]; RAD17 (BioGRID/HPRD) [PMID 15538388]; RAD21 (BioGRID) [PMID 22145905, 26344197, 35831314]; RAD50 (IntAct) [PMID 20808282]; RANBP6 (BioGRID) [PMID 26344197]; RASSF10 (IntAct/BioGRID) [PMID 24366813]; RB1 (BIND/IntAct/BioGRID/HPRD) [PMID 9566894, 9705868, 12519773, 16912045]; RBBP4 (BioGRID) [PMID 22939629]; RBL1 (BIND/BioGRID/HPRD) [PMID 9566894]; RBL2 (BIND/BioGRID/HPRD) [PMID 9566894]; RBM14 (IntAct) [PMID 23764002]; RBM39 (IntAct/BioGRID) [PMID 23764002, 28302793]; RBM8A (IntAct/BioGRID/HPRD) [PMID 16189514]; RBPMS (IntAct/BioGRID) [PMID 27107012]; RC3H1 (BioGRID) [PMID 26170170]; RECQL4 (BioGRID) [PMID 19696745, 29229926]; RECQL5 (BioGRID) [PMID 19270065]; RGS7 (IntAct) [PMID 23764002]; RINT1 (IntAct/BioGRID) [PMID 27107012]; RMND5A (BioGRID) [PMID 29911972]; RNF113A (BioGRID) [PMID 35819319]; RNF181 (BioGRID) [PMID 26398855]; RNF2 (BioGRID) [PMID 24457600]; RNF4 (BioGRID) [PMID 29180619]; RP2 (BioGRID) [PMID 33961781].
MCM7 interacts with RPA1 (BioGRID/HPRD) [PMID 12614612]; RPA2 (BioGRID) [PMID 20679368]; RRP1B (IntAct) [PMID 20926688]; RSRC2 (IntAct) [PMID 23764002]; RTRAF (BioGRID) [PMID 22939629]; RUVBL1 (IntAct) [PMID 20808282]; RUVBL2 (IntAct) [PMID 20808282]; S100A9 (IntAct) [PMID 28152021]; SAR1A (BioGRID) [PMID 35844135]; SAR1B (BioGRID) [PMID 35844135]; SDAD1 (IntAct) [PMID 23764002]; SEMA3A (HPRD) [PMID 12614612]; SENP3 (BioGRID) [PMID 26511642]; SETD1A (BioGRID) [PMID 29474905]; SF3A1 (BioGRID) [PMID 22939629]; SF3B1 (BioGRID) [PMID 26344197, 35831314]; SF3B2 (BioGRID) [PMID 35831314]; SH3GL1 (BioGRID) [PMID 35831314]; SHMT2 (IntAct) [PMID 20808282]; SIK3 (IntAct/BioGRID) [PMID 32707033]; SINHCAF (BioGRID) [PMID 22865885]; SIPA1L1 (IntAct) [PMID 23764002]; SIRT6 (BioGRID) [PMID 34244565]; SIRT7 (BioGRID) [PMID 32711345]; SLC15A3 (IntAct/BioGRID) [PMID 30833792].
MCM7 interacts with SLC16A11 (IntAct) [PMID 28666119]; SLC25A1 (BioGRID) [PMID 27684187]; SLK (BioGRID) [PMID 35831314]; SMC1A (IntAct/BioGRID/HPRD) [PMID 16438930, 22939629]; SMU1 (BioGRID) [PMID 37689310]; SMURF1 (BioGRID) [PMID 34662580]; SNAI1 (BioGRID) [PMID 29331416]; SNRNP40 (BioGRID) [PMID 37689310]; SNRPA1 (BioGRID) [PMID 22939629]; SNTA1 (BioGRID) [PMID 15123239]; SNTB2 (IntAct) [PMID 23764002]; SNW1 (IntAct) [PMID 23764002]; SOS2 (BioGRID) [PMID 32203420]; SP2 (IntAct/BioGRID) [PMID 25416956]; SPAG9 (IntAct/BioGRID) [PMID 27173435]; SPRTN (BioGRID) [PMID 33567341]; SRC (IntAct/BioGRID) [PMID 31980649]; SRPK1 (BioGRID) [PMID 35831314]; SRRT (BioGRID) [PMID 35831314]; SRSF10 (BioGRID) [PMID 34316707]; SSRP1 (IntAct/BioGRID/HPRD) [PMID 16902406, 21055985, 28514442, 35271311]; SSX2IP (BioGRID) [PMID 27107012]; ST6GAL2 (IntAct) [PMID 23764002]; STAU1 (BioGRID) [PMID 23125841, 30948266]; STIP1 (BioGRID) [PMID 33239621].
MCM7 interacts with STK16 (IntAct/BioGRID) [PMID 32707033]; STK24 (BioGRID) [PMID 35831314]; STK4 (IntAct) [PMID 23386615]; STT3B (IntAct) [PMID 23764002]; SUZ12 (BioGRID) [PMID 24457600, 27634302]; SYNCRIP (IntAct) [PMID 20808282]; TAF6 (BioGRID) [PMID 35831314]; TERF1 (BioGRID) [PMID 20811636]; TERF2 (BioGRID) [PMID 20811636]; TERF2IP (BioGRID) [PMID 35831314]; TFIP11 (IntAct/BioGRID) [PMID 27107012]; TGFB1 (BioGRID) [PMID 27684187]; THRAP3 (IntAct) [PMID 23764002]; TIMELESS (IntAct/DIP/BioGRID) [PMID 17116885, 21573113, 26186194, 28514442, 33961781]; TIPARP (BioGRID) [PMID 35439318]; TIPIN (IntAct/DIP/BioGRID) [PMID 17116885, 26186194, 33961781]; TJP2 (BioGRID) [PMID 35831314]; TLE2 (BioGRID) [PMID 37689310]; TMPO (BioGRID) [PMID 28902428]; TNFSF8 (BioGRID) [PMID 33961781]; TOMM34 (BioGRID) [PMID 22863883]; TONSL (BioGRID) [PMID 21055985]; TOP1 (BioGRID) [PMID 35271311]; TOP2B (BioGRID) [PMID 35831314]; TP53 (BioGRID) [PMID 32807901].
MCM7 interacts with TRAF6 (IntAct/BioGRID) [PMID 17353931]; TRAIP (BioGRID) [PMID 27462463]; TRDN (HPRD) [PMID 12614612]; TREX1 (HPRD) [PMID 15210935]; TRIM16 (BioGRID) [PMID 22863883]; TRIM24 (BioGRID) [PMID 30479348, 35803934]; TRIM25 (BioGRID) [PMID 29117863]; TRIM27 (IntAct/BioGRID) [PMID 25416956]; TRIM28 (BioGRID) [PMID 29955894, 32900933]; TRIM33 (BioGRID) [PMID 36261009]; TRIM54 (IntAct/BioGRID) [PMID 25416956]; TRIM55 (BioGRID) [PMID 31391242]; TRIM63 (IntAct/BioGRID) [PMID 31391242]; TRIM67 (BioGRID) [PMID 36215168]; TSG101 (BioGRID) [PMID 33961781]; TTC7A (IntAct) [PMID 23764002]; TXNIP (BioGRID) [PMID 29378950]; UBB (IntAct) [PMID 17310990]; UBE3A (BioGRID/HPRD) [PMID 9852095]; UBQLN1 (IntAct/BioGRID) [PMID 25416956]; UBQLN2 (BioGRID) [PMID 30442662]; UFL1 (BioGRID) [PMID 32807901]; USHBP1 (IntAct/BioGRID) [PMID 25416956]; USP11 (BioGRID) [PMID 33567341]; USP15 (IntAct/BioGRID) [PMID 27173435].
MCM7 interacts with USP39 (IntAct) [PMID 23764002]; USP53 (BioGRID) [PMID 35654790]; UTP18 (IntAct) [PMID 23764002]; VAV3 (IntAct/BioGRID) [PMID 32203420]; VCAM1 (IntAct/BioGRID) [PMID 19738201, 22623428]; VHL (IntAct/BioGRID) [PMID 17353931, 21658608]; VIRMA (BioGRID) [PMID 29507755]; VPS26A (IntAct/BioGRID) [PMID 26186194, 28514442, 33961781]; VPS29 (IntAct/BioGRID) [PMID 26186194, 28514442, 33961781]; VPS35 (IntAct/BioGRID) [PMID 26186194, 28514442, 33961781]; VPS37C (BioGRID) [PMID 33961781]; VTA1 (BioGRID) [PMID 35831314]; WDHD1 (BioGRID) [PMID 26082189]; WDR43 (IntAct) [PMID 23764002]; WDR76 (BioGRID) [PMID 27248496]; XRN2 (IntAct) [PMID 23764002]; YAP1 (BioGRID) [PMID 27684187]; ZBTB2 (BioGRID) [PMID 33301849]; ZC3H18 (IntAct) [PMID 23764002]; ZC3H7A (BioGRID) [PMID 30995489]; ZDHHC5 (IntAct) [PMID 31402609]; ZNF121 (IntAct) [PMID 17314511]; ZNF185 (IntAct) [PMID 23764002]; ZRANB1 (BioGRID) [PMID 35944360]; ZRANB3 (IntAct) [PMID 22759634].
MCM7 is in a complex with MCM2 (IntAct/CORUM) [PMID 8798650, 9305914, 14681455, 15108800, 15448696, 15928711]; MCM3 (IntAct/CORUM) [PMID 8798650, 14681455, 15108800, 15928711]; MCM4 (IntAct/CORUM) [PMID 8798650, 9305914, 14681455, 15108800, 15928711]; MCM5 (IntAct/CORUM) [PMID 8798650, 14681455, 15108800, 15928711]; MCM6 (IntAct/CORUM) [PMID 8798650, 9305914, 14681455, 15108800, 15448696, 15928711].